PMC5849056 F1
Homo sapiens, Enrichr library PFOCR Pathways 2023

Study: PMC5849056
Set type: genes read from a pathway figure of a published paper
Resource: https://pfocr.wikipathways.org/

Genes (11):
- C3 (complement C3)
- CD59 (CD59 molecule (CD59 blood group))
- C2 (complement C2)
- C9 (complement C9)
- CD55 (CD55 molecule (Cromer blood group))
- CD55B
- CD46 (CD46 molecule)
- C5 (complement C5)
- TCN1 (transcobalamin 1)
- CR1 (complement C3b/C4b receptor 1 (Knops blood group))
- CD59B
